Organism: Homo sapiens
Source: Harmonizome dataset HMDB Metabolites of Enzymes
Set type: metabolite
Association: protein-metabolite associations by manual literature curation
Measurement: association by literature curation

Genes (80):
- ACAP1 (ArfGAP with coiled-coil, ankyrin repeat and PH domains 1)
- ASAP1 (ArfGAP with SH3 domain, ankyrin repeat and PH domain 1)
- ATP10A (ATPase phospholipid transporting 10A (putative))
- ATP10B (ATPase phospholipid transporting 10B (putative))
- ATP10D (ATPase phospholipid transporting 10D (putative))
- ATP11A (ATPase phospholipid transporting 11A)
- ATP11B (ATPase phospholipid transporting 11B (putative))
- ATP11C (ATPase phospholipid transporting 11C (ATP11C blood group))
- ATP8A1 (ATPase phospholipid transporting 8A1)
- ATP8A2 (ATPase phospholipid transporting 8A2)
- ATP8B1 (ATPase phospholipid transporting 8B1)
- ATP8B2 (ATPase phospholipid transporting 8B2)
- ATP8B3 (ATPase phospholipid transporting 8B3)
- ATP8B4 (ATPase phospholipid transporting 8B4 (putative))
- ATP9A (ATPase phospholipid transporting 9A)
- CAVIN2 (caveolae associated protein 2)
- INPP5D (inositol polyphosphate-5-phosphatase D)
- INPPL1 (inositol polyphosphate phosphatase like 1)
- PIGA (phosphatidylinositol glycan anchor biosynthesis class A)
- PIGB (phosphatidylinositol glycan anchor biosynthesis class B)
- PIGC (phosphatidylinositol glycan anchor biosynthesis class C)
- PIGF (phosphatidylinositol glycan anchor biosynthesis class F)
- PIGG (phosphatidylinositol glycan anchor biosynthesis class G (EMM blood group))
- PIGH (phosphatidylinositol glycan anchor biosynthesis class H)
- PIGL (phosphatidylinositol glycan anchor biosynthesis class L)
- PIGM (phosphatidylinositol glycan anchor biosynthesis class M)
- PIGN (phosphatidylinositol glycan anchor biosynthesis class N)
- PIGO (phosphatidylinositol glycan anchor biosynthesis class O)
- PIGQ (phosphatidylinositol glycan anchor biosynthesis class Q)
- PIGS (phosphatidylinositol glycan anchor biosynthesis class S)
- PIGT (phosphatidylinositol glycan anchor biosynthesis class T)
- PIGU (phosphatidylinositol glycan anchor biosynthesis class U)
- PIGV (phosphatidylinositol glycan anchor biosynthesis class V)
- PIGW (phosphatidylinositol glycan anchor biosynthesis class W)
- PIGX (phosphatidylinositol glycan anchor biosynthesis class X)
- PIGY (phosphatidylinositol glycan anchor biosynthesis class Y)
- PIGZ (phosphatidylinositol glycan anchor biosynthesis class Z (Gwada blood group))
- PIK3C3 (phosphatidylinositol 3-kinase catalytic subunit type 3)
- PIK3CA (phosphatidylinositol-4,5-bisphosphate 3-kinase catalytic subunit alpha)
- PIK3CB (phosphatidylinositol-4,5-bisphosphate 3-kinase catalytic subunit beta)
- PIK3CD (phosphatidylinositol-4,5-bisphosphate 3-kinase catalytic subunit delta)
- PIK3CG (phosphatidylinositol-4,5-bisphosphate 3-kinase catalytic subunit gamma)
- PIP4P1 (phosphatidylinositol-4,5-bisphosphate 4-phosphatase 1)
- PIP4P2 (phosphatidylinositol-4,5-bisphosphate 4-phosphatase 2)
- PISD (phosphatidylserine decarboxylase)
- PITPNA (phosphatidylinositol transfer protein alpha)
- PITPNB (phosphatidylinositol transfer protein beta)
- PITPNC1 (phosphatidylinositol transfer protein cytoplasmic 1)
- PITPNM1 (phosphatidylinositol transfer protein membrane associated 1)
- PITPNM2 (phosphatidylinositol transfer protein membrane associated 2)
- PITPNM3 (PITPNM family member 3)
- PLA1A (phospholipase A1 member A)
- PLCB1 (phospholipase C beta 1)
- PLCB2 (phospholipase C beta 2)
- PLCB3 (phospholipase C beta 3)
- PLCB4 (phospholipase C beta 4)
- PLCD1 (phospholipase C delta 1)
- PLCD3 (phospholipase C delta 3)
- PLCD4 (phospholipase C delta 4)
- PLCE1 (phospholipase C epsilon 1)
- PLCG1 (phospholipase C gamma 1)
- PLCG2 (phospholipase C gamma 2)
- PLCH1 (phospholipase C eta 1)
- PLCH2 (phospholipase C eta 2)
- PLCXD1 (phosphatidylinositol specific phospholipase C X domain containing 1)
- PLCXD2 (phosphatidylinositol specific phospholipase C X domain containing 2)
- PLCXD3 (phosphatidylinositol specific phospholipase C X domain containing 3)
- PLCZ1 (phospholipase C zeta 1)
- PLEKHA8 (pleckstrin homology domain containing A8)
- PLSCR1 (phospholipid scramblase 1)
- PLSCR2 (phospholipid scramblase 2)
- PLSCR3 (phospholipid scramblase 3)
- PLSCR4 (phospholipid scramblase 4)
- PLSCR5 (phospholipid scramblase family member 5)
- PLTP (phospholipid transfer protein)
- PREX1 (phosphatidylinositol-3,4,5-trisphosphate dependent Rac exchange factor 1)
- PTDSS1 (phosphatidylserine synthase 1)
- PTDSS2 (phosphatidylserine synthase 2)
- PTEN (phosphatase and tensin homolog)
- TPTE2 (transmembrane phosphoinositide 3-phosphatase and tensin homolog 2)

Set: PIP2(16:0/18:1(11Z))
Link: http://www.hmdb.ca/metabolites/HMDB10036
